Pudu puda: curated Gene Ontology annotations
Source: UniProt-GOA
Evidence codes: ISS sequence or structural similarity

mitochondrial inner membrane (cellular component, GO:0005743)
- MT-CYB (Cytochrome b): located in, ISS
